Organism: Homo sapiens
Source: miEAA, GO Annotations indirect mature

microRNAs (355):
hsa-let-7a-2-3p, hsa-let-7a-3p, hsa-let-7a-5p, hsa-let-7b-3p, hsa-let-7b-5p, hsa-let-7c-5p, hsa-let-7e-5p, hsa-let-7f-1-3p, hsa-let-7f-2-3p, hsa-let-7f-5p, hsa-let-7g-3p, hsa-let-7i-3p, hsa-miR-1-3p, hsa-miR-100-5p, hsa-miR-101-3p, hsa-miR-103a-3p, hsa-miR-107, hsa-miR-1180-5p, hsa-miR-1182, hsa-miR-1184, hsa-miR-1185-1-3p, hsa-miR-1185-2-3p, hsa-miR-1200, hsa-miR-1205, hsa-miR-124-3p,
hsa-miR-1256, hsa-miR-125b-5p, hsa-miR-126-5p, hsa-miR-1260b, hsa-miR-1266-5p, hsa-miR-127-5p, hsa-miR-1275, hsa-miR-1294, hsa-miR-1295a, hsa-miR-1303, hsa-miR-1307-3p, hsa-miR-135b-3p, hsa-miR-138-2-3p, hsa-miR-143-3p, hsa-miR-144-3p, hsa-miR-145-5p, hsa-miR-153-3p, hsa-miR-155-5p, hsa-miR-16-5p, hsa-miR-17-3p, hsa-miR-181a-2-3p, hsa-miR-182-5p, hsa-miR-1827, hsa-miR-185-5p, hsa-miR-186-5p,
hsa-miR-18a-3p, hsa-miR-18a-5p, hsa-miR-191-3p, hsa-miR-1910-3p, hsa-miR-192-3p, hsa-miR-192-5p, hsa-miR-193b-3p, hsa-miR-196a-3p, hsa-miR-196a-5p, hsa-miR-199a-3p, hsa-miR-199a-5p, hsa-miR-19a-3p, hsa-miR-19a-5p, hsa-miR-19b-1-5p, hsa-miR-19b-2-5p, hsa-miR-19b-3p, hsa-miR-203a-3p, hsa-miR-204-5p, hsa-miR-206, hsa-miR-211-5p, hsa-miR-214-5p, hsa-miR-215-5p, hsa-miR-216a-5p, hsa-miR-218-5p, hsa-miR-221-3p,
hsa-miR-222-3p, hsa-miR-223-3p, hsa-miR-24-3p, hsa-miR-2467-5p, hsa-miR-25-3p, hsa-miR-2681-5p, hsa-miR-26b-5p, hsa-miR-296-3p, hsa-miR-29a-5p, hsa-miR-29b-3p, hsa-miR-302c-5p, hsa-miR-30c-5p, hsa-miR-31-5p, hsa-miR-3129-3p, hsa-miR-3130-3p, hsa-miR-3140-5p, hsa-miR-3143, hsa-miR-3149, hsa-miR-3150b-3p, hsa-miR-3158-5p, hsa-miR-3160-3p, hsa-miR-3173-3p, hsa-miR-3175, hsa-miR-3176, hsa-miR-3177-5p,
hsa-miR-3179, hsa-miR-3182, hsa-miR-3183, hsa-miR-3185, hsa-miR-3188, hsa-miR-3190-3p, hsa-miR-32-5p, hsa-miR-3202, hsa-miR-320a-3p, hsa-miR-320c, hsa-miR-324-3p, hsa-miR-324-5p, hsa-miR-326, hsa-miR-328-3p, hsa-miR-329-5p, hsa-miR-331-3p, hsa-miR-33a-5p, hsa-miR-33b-5p, hsa-miR-34a-5p, hsa-miR-34b-3p, hsa-miR-3529-3p, hsa-miR-3611, hsa-miR-3612, hsa-miR-3613-3p, hsa-miR-3613-5p,
hsa-miR-3615, hsa-miR-3618, hsa-miR-363-3p, hsa-miR-3664-3p, hsa-miR-367-3p, hsa-miR-3680-3p, hsa-miR-3688-5p, hsa-miR-373-3p, hsa-miR-376a-2-5p, hsa-miR-376a-5p, hsa-miR-377-3p, hsa-miR-378a-3p, hsa-miR-381-3p, hsa-miR-382-3p, hsa-miR-3910, hsa-miR-3912-3p, hsa-miR-3920, hsa-miR-3973, hsa-miR-3975, hsa-miR-412-3p, hsa-miR-423-3p, hsa-miR-425-5p, hsa-miR-4260, hsa-miR-4271, hsa-miR-4282,
hsa-miR-4289, hsa-miR-4303, hsa-miR-4306, hsa-miR-4316, hsa-miR-432-3p, hsa-miR-4324, hsa-miR-4327, hsa-miR-4328, hsa-miR-4446-5p, hsa-miR-4464, hsa-miR-4467, hsa-miR-4476, hsa-miR-4477a, hsa-miR-448, hsa-miR-4487, hsa-miR-4490, hsa-miR-450a-2-3p, hsa-miR-450b-5p, hsa-miR-4518, hsa-miR-4525, hsa-miR-4533, hsa-miR-455-3p, hsa-miR-4642, hsa-miR-4644, hsa-miR-4649-3p,
hsa-miR-4652-3p, hsa-miR-4665-5p, hsa-miR-4666a-3p, hsa-miR-4667-3p, hsa-miR-4684-5p, hsa-miR-4691-5p, hsa-miR-4695-3p, hsa-miR-4695-5p, hsa-miR-4698, hsa-miR-4699-5p, hsa-miR-4705, hsa-miR-4708-3p, hsa-miR-4719, hsa-miR-4723-3p, hsa-miR-4723-5p, hsa-miR-4725-3p, hsa-miR-4743-3p, hsa-miR-4748, hsa-miR-4750-3p, hsa-miR-4755-5p, hsa-miR-4768-3p, hsa-miR-4768-5p, hsa-miR-4770, hsa-miR-4774-5p, hsa-miR-4784,
hsa-miR-4789-5p, hsa-miR-4793-3p, hsa-miR-483-5p, hsa-miR-484, hsa-miR-485-3p, hsa-miR-485-5p, hsa-miR-488-3p, hsa-miR-490-3p, hsa-miR-493-3p, hsa-miR-493-5p, hsa-miR-5006-3p, hsa-miR-5010-5p, hsa-miR-506-3p, hsa-miR-507, hsa-miR-5088-3p, hsa-miR-516a-3p, hsa-miR-516b-3p, hsa-miR-5193, hsa-miR-5195-3p, hsa-miR-520f-5p, hsa-miR-520g-3p, hsa-miR-520h, hsa-miR-524-3p, hsa-miR-525-3p, hsa-miR-539-3p,
hsa-miR-543, hsa-miR-544a, hsa-miR-544b, hsa-miR-548aa, hsa-miR-548ac, hsa-miR-548ae-3p, hsa-miR-548ah-3p, hsa-miR-548aj-3p, hsa-miR-548am-3p, hsa-miR-548ap-3p, hsa-miR-548aq-3p, hsa-miR-548bb-3p, hsa-miR-548d-3p, hsa-miR-548h-3p, hsa-miR-548j-3p, hsa-miR-548l, hsa-miR-548n, hsa-miR-548t-3p, hsa-miR-548x-3p, hsa-miR-548z, hsa-miR-552-5p, hsa-miR-557, hsa-miR-5571-5p, hsa-miR-5572, hsa-miR-558,
hsa-miR-5583-5p, hsa-miR-561-5p, hsa-miR-5681a, hsa-miR-5682, hsa-miR-5692a, hsa-miR-5698, hsa-miR-570-3p, hsa-miR-5702, hsa-miR-576-5p, hsa-miR-578, hsa-miR-583, hsa-miR-585-5p, hsa-miR-602, hsa-miR-605-3p, hsa-miR-605-5p, hsa-miR-6077, hsa-miR-6088, hsa-miR-609, hsa-miR-6134, hsa-miR-615-3p, hsa-miR-619-3p, hsa-miR-623, hsa-miR-626, hsa-miR-628-5p, hsa-miR-643,
hsa-miR-644a, hsa-miR-6499-3p, hsa-miR-650, hsa-miR-6507-3p, hsa-miR-6510-3p, hsa-miR-6511a-5p, hsa-miR-6512-5p, hsa-miR-6516-5p, hsa-miR-656-3p, hsa-miR-664a-3p, hsa-miR-665, hsa-miR-671-5p, hsa-miR-6730-5p, hsa-miR-6738-3p, hsa-miR-6748-3p, hsa-miR-6749-3p, hsa-miR-6751-5p, hsa-miR-6769b-3p, hsa-miR-6770-3p, hsa-miR-6772-5p, hsa-miR-6777-5p, hsa-miR-6780b-5p, hsa-miR-6783-5p, hsa-miR-6792-3p, hsa-miR-6795-3p,
hsa-miR-6803-5p, hsa-miR-6807-5p, hsa-miR-6808-5p, hsa-miR-6814-3p, hsa-miR-6817-3p, hsa-miR-6823-5p, hsa-miR-6830-5p, hsa-miR-6833-3p, hsa-miR-6840-3p, hsa-miR-6870-3p, hsa-miR-6870-5p, hsa-miR-6872-3p, hsa-miR-6872-5p, hsa-miR-6873-3p, hsa-miR-6873-5p, hsa-miR-6876-3p, hsa-miR-6876-5p, hsa-miR-6878-5p, hsa-miR-6884-5p, hsa-miR-6887-3p, hsa-miR-6888-5p, hsa-miR-6889-5p, hsa-miR-6890-3p, hsa-miR-6891-5p, hsa-miR-6893-5p,
hsa-miR-7-1-3p, hsa-miR-7-2-3p, hsa-miR-7-5p, hsa-miR-7109-3p, hsa-miR-7109-5p, hsa-miR-7110-3p, hsa-miR-7111-3p, hsa-miR-7111-5p, hsa-miR-7114-3p, hsa-miR-7162-3p, hsa-miR-7162-5p, hsa-miR-744-5p, hsa-miR-765, hsa-miR-7854-3p, hsa-miR-8063, hsa-miR-8065, hsa-miR-8066, hsa-miR-873-5p, hsa-miR-876-3p, hsa-miR-877-3p, hsa-miR-891a-3p, hsa-miR-92a-3p, hsa-miR-92b-3p, hsa-miR-93-3p, hsa-miR-937-5p,
hsa-miR-940, hsa-miR-942-5p, hsa-miR-9500, hsa-miR-98-3p, hsa-miR-98-5p

microRNA set: brahma complex (GO:0035060)
